Drug targets in DrugBank (Homo sapiens), drug, status and target genes

Iodine (approved): SLC5A5
Potassium perchlorate (approved): SLC5A5
Gabapentin enacarbil (approved): SLC5A6, CACNA2D2, CACNA2D1
Lipoic acid (approved, nutraceutical): SLC5A6, LIPT1, LIAS
Metadoxine (experimental): SLC6A1
Tiagabine (approved): SLC6A1
beta-Alanine (experimental): SLC6A11
Guvacine (experimental): SLC6A13, SLC6A12, SLC6A1, SLC6A11
Acetaminophen (approved): SLC6A2, TRPV1, SLC6A4, PTGES3, PTGS2, PTGS1
Amineptine (illicit, withdrawn): SLC6A2, SLC6A3, SLC6A4
Amitifadine (status not stated): SLC6A2, SLC6A3, DRD2, SLC6A4
Amphetamine (approved, illicit): SLC6A2, ADRA1A, SLC6A3, DRD2, MAOB, MAOA, TAAR1, SLC6A4, SLC18A2, CARTPT, ADRB1
Ampreloxetine (status not stated): SLC6A2, SLC6A4
Atomoxetine (approved): SLC6A2, GRIN1, KCNJ3, SLC6A4, OPRK1
Benzatropine (approved): SLC6A2, SLC6A3, SLC6A4, CHRM1, HRH1
Bicifadine (status not stated): SLC6A2, DRD2, SLC6A4
Bupropion (approved): SLC6A2, SLC6A3, CHRNA3, SLC6A4, HTR3A
CRx-119 (status not stated): SLC6A2, SLC6A4
Chlorpheniramine (approved): SLC6A2, SLC6A3, SLC6A4, HRH1
Clomipramine (approved): SLC6A2, HTR2C, HTR2B, GSTP1, HTR2A, SLC6A4
Cocaine (approved, illicit): SLC6A2, SLC6A3, SCN1A, CES1, CHRM2, SLC6A4, CHRM1, SIGMAR1
Cyclobenzaprine (approved): SLC6A2, HTR2C, HTR2B, HTR7, TLR4, HTR2A, ADRA2C, SLC6A4, HTR6, AOX1
DDP-225 (status not stated): SLC6A2, HTR3A
Dasotraline (status not stated): SLC6A2, SLC6A3, SLC6A4
Debrisoquine (approved): SLC6A2
Desvenlafaxine (approved): SLC6A2, SLC6A3, SLC6A4
Dexmethylphenidate (approved): SLC6A2, SLC6A3, SLC6A4
Dextroamphetamine (approved, illicit): SLC6A2, ADRA1A, SLC6A3, TAAR1, ADRA1B, SLC18A2
Diethylpropion (approved, illicit): SLC6A2, SLC6A3, SLC6A4
Dosulepin (approved): SLC6A2, ADRA1A, ADRA2A, HTR1A, HTR2A, CHRM2, SLC6A4, CHRM3, CHRM1, CHRM4, CHRM5, HRH1
Duloxetine (approved): SLC6A2, SLC6A3, SLC6A4
Ephedrine (approved): SLC6A2, ADRA1A, DRD2, ADRB1, ADRB2
Escitalopram (approved): SLC6A2, ADRA1A, HTR2C, ADRA2A, SLC6A3, HTR1A, DRD2, HTR2A, SLC6A4, CHRM1, HRH1
Esreboxetine (status not stated): SLC6A2
Ginkgo biloba (approved, nutraceutical): SLC6A2, GABRG2, NOS2, MAOA, GABRB2, GLRA1, GABRA1, PLA2G2A
Guanadrel (approved): SLC6A2
Guanethidine (approved): SLC6A2
Iobenguane (approved): SLC6A2
Levomilnacipran (approved): SLC6A2, SLC6A4
MMDA (experimental, illicit): SLC6A2, SLC6A3, MAOB, MAOA, HTR2A, SLC18A1, SLC6A4, SLC18A2
